microRNA set: positive regulation of tau-protein kinase activity (GO:1902949)
Species: Rattus norvegicus
Database: miEAA, GO Annotations indirect mature

microRNAs (2):
- rno-miR-195-5p
- rno-miR-1-3p
